Organism: Mus musculus (genes given as human orthologs)
Source: Harmonizome dataset MGI Mouse Phenotype Associations 2023
Set type: phenotype
Association: gene-phenotype associations from phenotyping studies of knockout mice
Measurement: association by various assays depending on phenotype

Genes (41):
ADGRE5, ANTXR2, APCS, CASP12, CCR1, CD14, CD47, CTSG, CXCL6, CXCR2, CYLD, ELANE, FCMR, FUT2BP, GPR108, GUCY2C, HECTD3, ICAM1, IFI35, IL15, MYCLP1, N4BP1, NFKBIB, NMI, OTUD7B,
PGLYRP2, PILRB, PLA2G7, PLEKHA7, PLEKHM2, PTPN6, RAG2, S100A9, SDC1, SPP1, TAP1, TERF2IP, TLR2, TNFSF10, USP15, VTCN1

Gene set: decreased susceptibility to bacterial infection induced morbidity/mortality
reduced likelihood that an organism will display the expected moribund state caused by a bacterial invasion or from components of or toxins produced by bacteria (Mammalian Phenotype Ontology, MP_0009789)
